ZNF268 (zinc finger protein 268)
Homo sapiens, ChEA3, GTEx co-expression library

Content: the 300 genes whose expression follows the factor's most closely across GTEx samples

Co-expressed genes (300):
ZZZ3, ELAC1, KLHL9, UTP23, ZNF572, TAF2, ZSCAN12, ZNF225, IRAK1BP1, TMEM267, CCDC122, ETAA1, TNPO1, ZSCAN23, RAD50, ZNF45, ZNF214, ZNF311, SLC30A5, ZNF28, VIRMA, SYNCRIP, ERLIN2, FAM86C2P, TAF1A,
QNG1, FAF2, FKTN, SMIM15, TIGD6, SLC24A1, ZMYM1, ZNF501, FCF1, RBM43, ZNF665, FUBP3, ZNF790, DCTD, PSMD5, HTR7P1, RHBDD1, TMEM184C, HFE, ICE2, SMARCAD1, MTX3, LNCTAM34A, YAE1, TCTN3,
SEC23IP, GTF2H1, ZNF625, CHAMP1, TASOR, UGDH-AS1, PRMT6, FPGT, RPL7L1, ZNF337-AS1, SS18, GOPC, DDX18, ZNF221, METTL14, AASDH, KRIT1, TRMT5, INTS14, BRIX1, YY2, TYW3, ELMOD2, GOSR1, API5,
ASCC3, ZNF140, ERCC8, POFUT1, ERI2, RSPRY1, ZNF845, UMPS, ALG11, SMARCE1, GTF2H3, NUP160, IMPACT, LDAH, EIF2AK4, LRRC58, METTL16, ATR, PRIMPOL, COPB1, LCMT2, PLRG1, PPIG, PRRC1, GANAB,
IRS1, TCEA1, KIAA1586, ZNF626, BAZ1B, ZNF813, TRPM7, BTBD7, ZSCAN20, METTL18, MED1, SEC31A, TAF1A-AS1, ZNF502, USP8, DIS3, MTDH, ZCCHC9, ZNF354C, UTP25, FBXW8, ZC3HAV1L, RIMOC1, UTP14C, TMEM263,
ZNF627, REST, PBRM1, ZNF180, AP3M1, TMX3, LATS1, ZNF699, C6orf120, LINC00630, ZNF260, MTERF1, ZNF790-AS1, ZNF585B, MBTPS2, CFAP97, KIRREL1, THOC2, TRAM1, SP2-AS1, LINC01465, SHLD2, DHFR2, POGLUT2, NANP,
HEATR1, SLC2A10, PPIL4, SEC14L1P1, GOLGA5, PCDHGB4, RBM45, ZNF322, GABPA, POLR1F, MAGOHB, DPY19L4, TAF1B, C11orf58, CMTR2, ZNF765, FBXO22, IPO8, PCNX4, ZMYM4, RBM12, ZNF148, ADNP, CDC23, CWC22,
PCDH18, CYP7B1, GPX8, NOL8, MTAP, TAF1, ALG10B, TASOR2, ZNF527, WASHC5, MON2, PAXIP1-AS2, WDR35, TRIM4, IL6ST, CITED2, MESD, CAAP1, RCN1, TRAM2, SLX4IP, WDR36, UTP20, EDA2R, SRP72,
DNAJC13, QTRT2, AQR, POLK, NUP54, PIK3R4, THUMPD1, LMAN1, TMEM209, ZNF84, ARCN1, SLC35B3, C5orf15, GXYLT1, CDK4, SEC63, PABPC5, DBR1, FAM111A-DT, MANEA, TARS1, SLC25A21-AS1, CHD9, HCG11, KLHL20,
ABCE1, XPC, SMARCA5, USP51, WDR11, ZNF616, RIOK2, ZNF234, CAND1, IFT70B, NID2, ZNF582, FKBP14, ZNF578, PDS5A, EVC, TMX1, YIPF5, TGDS, STT3A, WDR75, RYK, ZNF567, IARS1, NPM1,
KHDRBS1, CUL4B, JRKL, ZNF670-ZNF695, RMND1, RPE, TRIP11, SMG8, FAM86EP, DCAF13, GTPBP10, MIR199A2, COPB2, ERCC6L2, DCBLD2, KCTD18, TXLNA, STXBP4, PIBF1, DHX33, TMEM64, TVP23B, VANGL1, U2SURP, ULBP3,
SPART-AS1, SKP2, ZNF644, CHST14, DCAF17, ZKSCAN3, TWF1, PWP1, GCC2-AS1, ZNF146, MGAT2, PKN2, GORAB, EPRS1, DNM3OS, FRMD6, TBC1D8B, DTWD1, TRMT10A, POT1, LINC00449, YTHDF3, HNRNPA0, SBF2, NOC3L
